# PD224340

Organism: Homo sapiens
Source: Probes & Drugs

Targets (9):
- CDK13 (cyclin dependent kinase 13): biochemical pActivity 6.74
- CCNT1 (cyclin T1): biochemical pActivity 6.88
- CCNA2 (cyclin A2): biochemical pActivity 6.19
- CDK9 (cyclin dependent kinase 9): biochemical pActivity 6.88
- CCNK (cyclin K): biochemical pActivity 6.74
- CDK7 (cyclin dependent kinase 7): biochemical pActivity 6.95
- CDK12 (cyclin dependent kinase 12): biochemical pActivity 6.74
- CDK2 (cyclin dependent kinase 2): biochemical pActivity 6.19
- CCNH (cyclin H): biochemical pActivity 6.95
